# S-15535

Organism: Homo sapiens
Source: Probes & Drugs

Targets (18):
- ADRA1A (adrenoceptor alpha 1A): biochemical pActivity 6.87
- ADRA1B (adrenoceptor alpha 1B): biochemical pActivity 6.87
- ADRA1D (adrenoceptor alpha 1D): biochemical pActivity 6.87
- ALDH1A1 (aldehyde dehydrogenase 1 family member A1): biochemical pActivity 4.65
- ALOX12 (arachidonate 12-lipoxygenase, 12S type): biochemical pActivity 5.2
- CHRM1 (cholinergic receptor muscarinic 1): biochemical pActivity 5.38
- CYP3A4 (cytochrome P450 family 3 subfamily A member 4): biochemical pActivity 4.6
- DRD2 (dopamine receptor D2): biochemical pActivity 6.46
- FTL (ferritin light chain): biochemical pActivity 4.45
- HTR1A (5-hydroxytryptamine receptor 1A): partial agonist; biochemical pActivity 5.9; cellular pActivity 9.1
- HTR1B (5-hydroxytryptamine receptor 1B): biochemical pActivity 5.76
- HTR2A (5-hydroxytryptamine receptor 2A): biochemical pActivity 6.67
- HTR3A (5-hydroxytryptamine receptor 3A): biochemical pActivity 6.0
- LMNA (lamin A/C): biochemical pActivity 8.35
- MAPK1 (mitogen-activated protein kinase 1): biochemical pActivity 4.4
- NFO: biochemical pActivity 5.25
- PMP22 (peripheral myelin protein 22): biochemical pActivity 4.62
- PTPN11 (protein tyrosine phosphatase non-receptor type 11): biochemical pActivity 5.3
